# inflammatory myofibroblastic tumor

Organism: Rattus norvegicus
Source: Rat Genome Database disease ontology annotations
Evidence codes: ISO sequence orthology

A mesenchymal cell neoplasm that has material basis in myofibroblastic cells admixed with inflammatory cells.

Genes annotated directly (2):
- Ranbp2 (RAN binding protein 2): ISO PMID:12661011
- Jak1 (Janus kinase 1): ISO from ClinVar PMID:20868368

Identifier: DOID:0050905
Synonyms: myofibroblastic tumor
Parent terms: is a mesenchymal cell neoplasm
